rRNA acetylation
Danio rerio, ZFIN single-gene phenotypes, by affected structure or process

The modification of rRNA structure by addition of an acetyl group to rRNA. An acetyl group is CH3CO-, derived from acetic [ethanoic] acid.

Identifier: GO:1990882
Parent terms: is a rRNA modification; is a RNA acetylation
Aspect: biological process

Genes whose perturbation gives this phenotype (1):
- snord13: (disrupted) snord13<zf3674/zf3674> ZDB-PUB-220602-16
